Organism: Mus musculus
Source: miEAA, NPInter mature

microRNAs (1):
- mmu-miR-292a-5p

microRNA set: Gm23262
